Organism: Homo sapiens
Source: ChEA3 tissue library, other lower GI
Content: genes co-expressed with the factor in samples of this tissue

Co-expressed genes (300):
ZCCHC9, SPCS2, MRPL1, NOP58, METAP2, PRP4K, CIRSR, NMT2, CBX3, FAM133B, ZC3H8, CEBPZ, RSRC2, TMA16, EIF3J, CWF19L2, UPF3B, SEC62, RSBN1L, LSM5, DDX18, SREK1IP1, NSRP1, WBP4, EIF5B,
NKAPD1, PRPF38B, AHI1, YTHDC1, RPAIN, FRG1, SNRPB2, DDX46, RAD51C, TCEAL9, NKAP, NRDE2, SYF2, TBCA, RSRC1, HMGXB4, WDR70, SUMO2, CFAP36, MPLKIP, ENY2, SOX4, NSA2, MPHOSPH8, SEM1,
U2AF1, TMEM18, ZNF90, FRG1HP, CETN3, EIF2S2, IFT20, PUM3, ZBTB8A, RRP15, PFDN1, PET100, PHF20, PDCD5, KNOP1, SCNM1, MED19, RPS27L, MRPS33, FSAF1, MED31, RSBN1, LARP7, ZCCHC10, BRD3,
MTDH, TSLIG1, SNRNP27, RBX1, CCDC59, SNRPF, BORCS8, RPL36AL, NDUFC1, U47924.6, H4C3, RAB13, MRPS21, SDCCAG8, RBM8A, MITD1, KRTCAP2, CCDC174, MRPL57, TMBIM4, EMX2, ZRSR2, COX6C, MESD, ZC3H13,
DPY30, RFC1, POLR2I, MRPS15, PHPT1, ATP5IF1, UPF3A, PFDN4, PIN4, SRRM1, DYNC1I2, PSMD14, MPHOSPH6, ATP5MF, ARB2A, SEC61G, CMB9-22P13.1, TMA7, KIN, GTF2H5, CEP63, MEAF6, PPIG, OST4, NDUFA3,
SNRPG, RBM34, XPNPEP3, WDR31, CFDP1, RNF214, RPF1, C9orf85, SERF2, CCDC127, MRPL33, IFT22, ATP5MJ, ZCCHC17, LYRM4, MRPL22, GADD45GIP1, UQCRQ, ATP5MG, SNRNP35, CFAP68, SPAG7, COMMD6, NPHP1, OSGEP,
HSBP1, TMCO1, IMMP1L, NUCB2, UQCC5, UPF2, ATP5PF, COQ6, MRNIP, RPP21, HSPBP1, COIL, BORCS7, UQCR11, SFI1, CMSS1, MNS1, RPL22, CCDC34, TRMT112, TCTN1, PPP2R3C, S100A13, ATP5ME, UQCC2,
CA5A, CETN2, SNRPD1, SSBP1, CTD-2369P2.12, DDX21, RPL32P3, SPAG16, CHCHD1, SEC11A, THOC7, TMEM258, PHAX, SERF1A, CHURC1, ZNHIT1, MAGOHB, GTF3C6, TRAPPC4, MAPK9, TMEM223, BEX3, SNRPD3, NDUFA12, UQCR10,
RMND5B, NDUFB2, POLR2F, COX7C, COA5, ZCRB1, ABCF1, EMC4, MTFMT, H3-3A, DNAJC2, NME3, EMC3, RPL36, ROMO1, LSM3, SRP14, POLR2K, COXFA4, NDUFAF3, RPL38, HMGN3, HARS1, SAP18, NDUFA2,
TIMM8B, DPM3, HSPE1, POLR1G, BLOC1S1, POMP, PBDC1, FMC1, ZNF665, BANF1, CMC2, MRPS11, XRRA1, SLTM, UQCRH, TRAPPC1, FKBP2, TOMM5, MORN2, ERH, TAF11, RPL34, RSF1, EFNA4, NAA38,
DYNC1LI1, RP11-449H3.3, SELENOK, OTUB1, PDAP1, SLC19A1, NDUFB9, MRPL52, PSMG4, BOLA3, FSCN3, GTF2A2, TDG, CINP, C1orf35, COX7A2, NDUFB11, MRPL19, SNU13, NDUFA6, CRCP, ZDHHC24, SETD6, NDUFB8, RPL26L1,
THUMPD2, VPS28, ZNHIT3, NAA20, PFDN2, NDUFB4, TAF1D, PFDN5, IFT43, CHEK2, RPS28, NME6, MRPL27, EIF4E2, RBMX2, DRC9, LYAR, INO80B, TRMT10C, SPATS2, RPS29, CWC25, COX6B1, TECR, SPACA9

Transcription factor: TTF1 (transcription termination factor 1)
